# mmu-miR-7084-3p

Organism: Mus musculus
Source: DIANA-TarBase v9

Targets supported by HITS-CLIP (3):
- Nde1 (nudE neurodevelopment protein 1)
- Appbp2 (amyloid beta precursor protein binding protein 2)
- Chd7 (chromodomain helicase DNA binding protein 7)
